PROLIFERATION NODE1640
Homo sapiens, SignatureDB (Staudt laboratory)

Genes (57):
- ACTR3
- ANKHD1
- BUB3
- CBX3
- CCT6A
- CCT8
- CSE1L
- DARS1
- DDX50
- DEK
- DHX15
- DNAJC2
- EIF3A
- EIF3E
- EIF3M
- EXOSC8
- FXR1
- GTPBP4
- HAT1
- HMGB1
- HMGN1
- HSP90AA1
- HSPA4
- LUC7L3
- MATR3
- MBD4
- METAP2
- MTHFD2
- MTIF2
- NASP
- NKTR
- NPM1
- PIKFYVE
- PNN
- PSMA3
- PSMC6
- RAN
- ROCK1
- RPL11
- RPL17
- RPL17-C18orf32
- RPS7
- SERBP1
- SMARCE1
- SNRPD1
- SNRPD3
- SRP72
- SSB
- SSBP1
- TAF1D
- TARS1
- THOC2
- THUMPD1
- UBXN4
- ZBED5
- ZC3H15
- ZNF292
